Organism: Mus musculus
Source: Alliance of Genome Resources disease annotations
Evidence codes: IEA electronic annotation

Associated genes (1):
- Ptprq (protein tyrosine phosphatase receptor type Q): implicated via orthology, IEA based on PTPRQ (Hsa)

Disease: autosomal dominant nonsyndromic deafness 73
An autosomal dominant nonsyndromic deafness that has material basis in heterozygous mutation in the PTPRQ gene on chromosome 12q21.
Identifier: DOID:0080269
Synonyms: autosomal dominant deafness 73; DFNA73; HEARING LOSS, AUTOSOMAL DOMINANT 73
Parent terms: is a autosomal dominant nonsyndromic deafness
